Organism: Homo sapiens
Source: miEAA, NPInter mature

microRNAs (8):
hsa-miR-1207-3p hsa-miR-1324 hsa-miR-136-3p hsa-miR-186-3p hsa-miR-3166 hsa-miR-320b hsa-miR-4279 hsa-miR-587

microRNA set: DNASE2
